Organism: Homo sapiens
Source: TargetScanHuman 8.0
Method: default predictions from seed matches in 3' UTRs; a lower score predicts stronger repression

Cumulative weighted context++ score -0.4 or lower (40):
AKIRIN1 AVPI1 B3GNT1 BAZ2A BCL2L2-PABPN1 BTN2A2 CNPY3 CTH CTRC DDR1 DMBX1 DUOX2 DYNLL2 ELAVL3 FBXO44 GOLGA7B GPATCH2L GPRIN2 IGF2BP2-AS1 INKA2 KIR2DL4 LARP4B LBH MICOS10 NFAM1
NRF1 NUDT18 PABPN1 PHOSPHO1 POC1B-GALNT4 RAD54B RBM3 RPS9 STC2 TMEM38B TRAF1 TRMT112 USP38 WARS2 ZBTB4

Score from -0.4 to -0.2 (74):
ABCF1 AC068987.1 AC074091.13 AGO1 ALDOA ARL10 ARL4C ATP1A2 BTN2A1 CA7 CAB39L CALCOCO1 CBX6 CHD8 CYP4F11 EFNB1 EIF2S2 ERF F10 FBXL19 FEN1 FLRT3 FSAF1 FYTTD1 GABBR2
GCDH GDI1 GLIPR2 GPR37L1 HIPK1 HMGCS1 KLHL3 LDB2 LRRC59 MAFG MAPK6 MIF4GD MTMR9 NAIF1 NANOS1 NHP2 NKAP NKIRAS2 OTUD7B OTX2 PBRM1 PIANP PLVAP PMF1-BGLAP PPP1R9B
PPP5C RC3H1 RCAN1 RELA RELT SEMA6C SLC2A3 SLC39A9 SLC66A1 SLC6A4 SMC1A SP8 SPRED2 SPTBN2 SRP19 STOML1 TLCD3B TMED8 TRPM3 UBFD1 WSCD2 XKR4 ZDHHC3 ZNF710

Score weaker than -0.2, or not scored (166):
INSM2, ITPA, GRINA, COLEC10, TNPO1, SLIT1, KDM2A, IVD, SETD7, GAB2, ENSA, HIPK2, CXADR, AQP1, PIP4K2B, MEIS1, PLPPR5, GPRC5A, RRP8, ABI2, TERT, APC, WIPF2, SCN1A, ANAPC16,
DNAH10OS, TIMELESS, CCND3, BCL9L, TSPAN9, BCL2L2, RP11-644F5.10, RASD2, BTN3A2, HEMK1, RBBP5, MAP4K2, LDB3, BIK, PFKFB3, CISD3, CHST1, PTAFR, PDE7A, ATG9A, CYP26B1, TRIP4, NPAS4, DNAJC21, JADE2,
GDAP1L1, VGLL2, HCFC2, KCNK10, LYSMD1, SMG6, DIAPH1, MOBP, UBE2R2, CNP, PRICKLE2, KCND3, KMT2D, SLC39A13, CNOT6L, PLD1, YPEL1, SNX11, FCHSD1, SLC11A2, ZNF609, LEMD2, BCL11B, DELE1, FHIP2B,
B3GNT7, SLC29A2, ZNF652, VAT1, SLC9B2, LCMT2, EIF1, WNT9B, CBX5, TUBB6, PDGFA, APC2, PGM2L1, PDE4A, GGCX, EBF4, MEFV, TK2, TFCP2L1, MANBAL, SMIM2, STK39, MYT1L, TCF4, CHD7,
HAUS5, PLXNB1, TADA2A, PRPF40A, COLGALT2, CEP170B, HEY2, TET3, VWA1, YIPF2, RGP1, TXNRD3, AGFG2, CNOT2, PTGR3, WASF2, FRRS1L, TREH, ETNK2, FNDC3B, NDRG2, RGS7BP, RSF1, DESI1, DCUN1D3,
METTL14, TMED1, FMNL3, ZNF48, CCDC9, TCEA2, KATNBL1, BCL7A, BRD4, LHX4, ITIH5, RIMKLA, GNL1, RCSD1, BCKDK, DLD, ZNF436-AS1, NFIC, RPRD2, HOMEZ, MBD2, RRP15, CD177, EIF4EBP1, PHLDA3,
MOB1B, UBTF, RAP1GAP2, SHISAL1, CAPG, PRR12, KIAA1549, KIAA1614, DNMT3A, ACTR3, ZBED4, SACK1F, BTN3A1, HCN4, MEPCE, GTPBP1

microRNA family: miR-1306-5p (seed CACCUCC)
Members: hsa-miR-1306-5p CCACCUCCCCUGCAAACGUCCA
